Gastric corpus metaplasia cells, Gut
Mus musculus, singleCellBase

Papers: Single-Cell Transcriptional Analyses Identify Lineage-Specific Epithelial Responses to Inflammation and Metaplastic Development in the Gastric Corpus
Tissue: Gut

Markers, PMID 32835664 (1):
- Gkn3 (gastrokine 3)
